PD169090
Homo sapiens, Probes & Drugs

Targets (4):
- LOXL3 (lysyl oxidase like 3): cellular pActivity 5.91
- LOXL2 (lysyl oxidase like 2): covalent; biochemical pActivity 6.96; cellular pActivity 6.96
- AOC3 (amine oxidase copper containing 3): cellular pActivity 4.88
- LOX (lysyl oxidase): covalent; biochemical pActivity 5.58
